# OAZ1

Organism: Homo sapiens
Source: miEAA, miRTarBase mature

microRNAs (12):
- hsa-miR-10a-5p
- hsa-miR-143-3p
- hsa-miR-155-3p
- hsa-miR-26b-5p
- hsa-miR-29a-3p
- hsa-miR-320a-3p
- hsa-miR-3685
- hsa-miR-4770
- hsa-miR-5708
- hsa-miR-6070
- hsa-miR-6088
- hsa-miR-92a-3p
